Organism: Homo sapiens
Source: ChEA3 tissue library, skin
Content: genes co-expressed with the factor in samples of this tissue

Co-expressed genes (300):
RPS3AP1, SLC25A3P2, KRT126P, BRME1, COX6B1P1, FAM174C, RAD54L, PUF60, TBCD, CTD-2265D6.2, HRCT1, RARRES2P4, AF146191.1, C19orf25, RP3-355L5.3, SULT1A2, RP11-349G13.1, AIMP1P2, RP11-178L8.1, MRM3, MRPS2, SMARCD3, RP4-687K1.2, E4F1, PCBP4,
UBE2Q2P12, HNRNPA1P45, SLX9, NAA60, SAPCD2, SSR4P1, CEACAMP11, RPUSD1, RP11-136I13.1, BTF3L4P4, TRIM34, RP11-258C19.4, RP11-346D6.4, TRPV4, MSRA, ST13P18, RER1, ZNF579, RP11-447H19.3, STPG4, SLC7A7, CTD-2311A18.1, ADCK5, C11orf98, RP11-25I15.1,
BCL2L2-PABPN1, RP1-179P9.3, CTD-2184D3.1, FAM156A, FAM53C, RCC2P7, MPG, RP11-80I15.1, RABAC1, DDAH2, SPHAR, PCDHB15, RHOT2, GAS2L1, ZNF777, PFDN1, C1orf159, DDA1, ZBTB45, GAPDHP75, RABEP2, SLC25A44, EVI5L, ZNF692, RPUSD3,
GPATCH3, TUBB4B, ARPC4, MRPL46, NAPA, UBE2J2, COPE, FASTK, EXOSC4, MED22, HGS, SPSB2, C9orf152, WIZ, POMT1, TMUB1, USP21, TXNRD2, NXN, ATOSB, CHMP6, PPP1R14B, GYG1, RUSC1, LZTS2,
AKT1S1, RPL23AP72, PEX39, CEP89, METRN, IKBKG, TUBGCP2, GNB2, ARRDC2, FBXL6, DDX18P1, CSNK1G2, FAM117A, CLDN15, YJU2B, MRPL53P1, PPP1R16A, SIRT6, SLC39A13, SHARPIN, CNTROB, RFNG, EIF3G, SGTA, AURKAIP1,
CGB5, UIMC1, EEFSEC, EMC8, ADRM1, GINM1, PPP1R12C, NSMF, RP11-318G8.1, VPS9D1, TRIR, BAX, GPR137, PRDM6, GNA11, SNAPC4, HDHD5, SLC25A1, MTLN, PIDD1, MLST8, INO80E, TMEM129, HDAC10, CDC37,
PLEKHH3, NCAPH2, R3HCC1, URM1, ELL2P1, TSSC4, PPP1R35, NPEPL1, SUGP1, TMEM259, ITFG2, MLF2, UBXN1, EPN1, ZFTRAF1, XAB2, PNPLA2, C1orf122, TAB1, TAF10, CIAO3, B3GAT3, ABHD16A, RNASEK, ACBD4,
RELL2, ARSA, RAB1B, ALKBH7, HSF1, PPP4C, RPLP1, ARFIP2, BLOC1S1, PDCD11, SCAND1, GLI4, STARD3, MAP3K10, DMPK, AUP1, POLR2E, NOC4L, HOMER3, WASH2P, MRPS34, R3HDM4, HSPA8P19, PTOV1, PPDPF,
WASH3P, MZT2B, TIGD5, KATNB1, ACOT8, CMTM3, SPNS1, NUBP2, PLPPR2, SF3B4, PRELID1, EGLN2, RP11-134F2.7, HM13, AC004692.5, MVB12A, DUS3L, LSM7, STRN4, MAN2C1, BABAM1, BET1L, UPF3A, AP2A2, TCEA2,
RP11-492I2.1, KLF16, ZNF133, ZNF205, STUB1, RP11-1060J15.5, ABCA3, C11orf68, CLIC4P2, POGLUT2P1, MSTO2P, ARL6IP4, UBE2FP3, VPS4A, TPRN, NCLN, ZC3H3, SLC25A39, SSNA1, GPS2, TSEN34, GPX1, NUDT8, PGLS, TSPAN17,
UBALD1, ADAT3, MRPS6, AC016629.7, MCOLN1, R3HDM2P2, GPAA1, CCDC124, DUS1L, NPDC1, TMEM256-PLSCR3, PDAP1, RHBDD3, TSR3, LRWD1, FKBP8, TRABD, MAP2K2, ARRDC1, SLC2A4RG, TNFRSF12A, PIGF, PTGES2, SLC33A2, FAAP100,
EHMT2, FO538757.1, CXXC1, TFE3, PIK3R2, FAM3A, LMAN2, ABCB8, RP11-474D14.2, CDK10, METTL26, GUK1, FBH1, PIGS, UBTD1, DEF8, RBM42, NAA10, RPS16, STK11IP, TAF6, ATAD3B, SLC75A1, RNF26, PPRC1

Transcription factor: ZNF513 (zinc finger protein 513)
